Organism: Homo sapiens
Source: DSigDB
Evidence: text mining of abstracts

Genes named with it (1):
- COX8C (cytochrome c oxidase subunit 8C): PMID 20952680, 23391724, 21408177, 20421638, 20421638, 23766558

Compound: Solustibosan
